Disease: CARBONIC ANHYDRASE VA DEFICIENCY, HYPERAMMONEMIA DUE TO
Species: Homo sapiens
Database: Rat Genome Database disease ontology annotations
Description: Carbonic anhydrase VA deficiency (CA5AD) is an autosomal recessive inborn error of metabolism characterized clinically by acute onset of encephalopathy in infancy or early childhood. Biochemical evaluation shows multiple metabolic abnormalities, including metabolic acidosis and respiratory alkalosis. Other abnormalities include hypoglycemia, increased serum lactate and alanine, and evidence of impaired provision of bicarbonate to essential mitochondrial enzymes. Apart from episodic acute events in early childhood, the disorder shows a relatively benign course. Treatment with carglumic acid can result in neurologic improvement. CA5AD is caused by homozygous mutation in the CA5A gene on chromosome 16q24. (OMIM)
Identifier: DOID:9002957
Synonyms: CA5AD; CA5A-RELATED CONDITION; CARBONIC ANHYDRASE VA DEFICIENCY; HYPERAMMONEMIC ENCEPHALOPATHY DUE TO CARBONIC ANHYDRASE VA DEFICIENCY
Parent terms: is a inherited metabolic disorder; is a Hyperammonemia
Evidence codes: IAGP association of genotype and phenotype; ISO sequence orthology

Genes annotated directly (2):
- CA5A (carbonic anhydrase 5A): IAGP from OMIM; IAGP from ClinVar PMID:24530203; IAGP from ClinVar PMID:25741868; 1 more
- CPS1 (carbamoyl-phosphate synthase 1): treatment, ISO PMID:29801986
